Organism: Homo sapiens
Source: MSigDB 2026.2.Hs, GO biological process

Members (7):
FRMPD4 CTNNA2 CAMK1 SHANK3 DRD2 CAMK2B CHRNA7

Gene list: GOBP_REGULATION_OF_SYNAPSE_STRUCTURAL_PLASTICITY
regulation of synapse structural plasticity
Exact source: GO:0051823
